microRNA set: HOXD4
Species: Homo sapiens
Database: miEAA, miRTarBase mature

microRNAs (7):
hsa-miR-302a-5p, hsa-miR-4326, hsa-miR-451b, hsa-miR-670-3p, hsa-miR-6734-3p, hsa-miR-6835-3p, hsa-miR-9-3p
